Organism: Mus musculus
Source: Gene Ontology annotations
Aspect: biological process
Evidence codes: IDA direct assay; IMP mutant phenotype; TAS traceable author statement

Genes annotated directly (4):
- Nmt1 (N-myristoyltransferase 1): acts upstream of or within, IMP PMID:15753093
- Nmt2 (N-myristoyltransferase 2): acts upstream of or within, TAS PMID:11527981
- Ppm1a (protein phosphatase 1A, magnesium dependent, alpha isoform): involved in, IDA PMID:23088624
- Ppm1b (protein phosphatase 1B, magnesium dependent, beta isoform): involved in, IDA PMID:23088624

GO term: N-terminal protein myristoylation
The covalent attachment of a myristoyl group to the N-terminal amino acid residue of a protein.
Identifier: GO:0006499
Parent terms: is a N-terminal protein lipidation; is a protein myristoylation
Child terms with annotated genes: N-terminal peptidyl-glycine N-myristoylation (2)
